Disease: congenital disorder of glycosylation Ih
Species: Drosophila melanogaster
Database: Alliance of Genome Resources disease annotations
Description: A congenital disorder of glycosylation I that is characterized by gastrointestinal symptoms (diarrhea, vomiting, feeding problems with failure to thrive, protein-losing enteropathy), edema and ascites (including hydrops fetalis), hepatomegaly, renal tubulopathy, coagulation anomalies due to thrombocytopenia, brain involvement (psychomotor delay, seizures, ataxia), facial dysmorphism (low-set ears and retrognathia), pes equinovarus, and muscular hypotonia and has material basis in heterozygous mutation in the gene encoding dolichyl-P-glucose:Glc-1-Man-9-GlcNAc-2-PP-dolichyl-alpha-3-glucosyltransferase on chromosome 11q14.
Identifier: DOID:0080560
Synonyms: ALG8-CDG; ALG8 CONGENITAL DISORDER OF GLYCOSYLATION; CDG1H; CDG IH; CDGIH; congenital disorder of glycosylation 1h
Parent terms: is a congenital disorder of glycosylation type I; is a autosomal recessive disease
Evidence codes: IEA electronic annotation

Associated genes (1):
- xit (xiantuan): implicated via orthology, IEA based on ALG8 (Hsa)
